PMC9306206-12915 2022 1367 MOESM8 ESM.xlsx-Table S9 - ACH-Gene FGFR3
Homo sapiens, Enrichr library Rummagene kinases

Study: PMC9306206
Set type: gene sets mined from supplementary tables of open-access papers
Resource: https://rummagene.com/

Genes (139):
ACAP3, ACO2, ADAM20, AKR1D1, ALG9, ANGPT1, ANKRD65, ANXA6, ASB14, ASB16, AURKAIP1, BARX2, BCL2L11, C1QTNF12, CAMK2B, CCDC90B, CD79A, CDHR4, CDK12, CFAP126, CHRM5, CHST2, CNDP2, CPA5, DGKE,
DMTN, DOCK9, DOK5, DPPA4, ELK4, ERGIC1, ERRFI1, EVX1, FAM114A2, FAM174B, FAM204A, FBXO21, FDXACB1, FKBP1A, FKBP1C, FOXD4, FOXD4L1, FOXD4L3, FOXD4L4, FOXD4L5, FOXD4L6, FRAT1, FSD1, FYTTD1, GALC,
GLS, GNG3, GNPDA1, GOLT1A, H3C13, H3C14, H3C15, HGF, IFT52, LIPT1, LIX1L, LRTM3, LYZ, MFAP3, MITD1, MRPL20, MRPL30, MRPS7, MTHFD2L, MXRA8, NARS1, NAT14, NEFL, NHLRC1, NIPAL2,
NOL12, NSD1, NUDT6, NXF1, ODAM, OR11G2, ORMDL2, OTOP3, PAQR8, PARD6B, PARL, PHF5A, PIERCE2, PLEK, PMP2, POGLUT2, PPP2R1B, PRPF39, PRR3, PSMB9, PUSL1, RAB24, RFX6, RIGI, RNF150,
RPRM, RPSA, RPSA2, SDHC, SGK2, SLC7A11, SMARCC1, SMLR1, SPATA17, SPINK1, SPINK14, STMN4, TAP1, TIGD4, TJAP1, TMEM14A, TMEM200A, TMEM229B, UBE2W, UBTD1, USP8, VN1R17P, VN1R5, VSNL1, WDR6,
ZBP1, ZBTB37, ZNF486, ZNF506, ZNF524, ZNF679, ZNF722, ZNF735, ZNF865, ZNG1A, ZNG1B, ZNG1C, ZNG1E, ZNG1F
